MP_DECREASED_PHENYLALANINE_LEVEL
Mus musculus, MSigDB 2026.2.Mm, Mammalian Phenotype Ontology

reduction in the amount of phenylalanine (2-amino-3-phenylpropanoic acid), an essential alpha-amino acid that is the precursor of tyrosine, the monoamine neurotransmitters dopamine, norepinephrine and epinephrine, and the skin pigment melanin

Exact source: MP:0030698

Members (5):
Dnajc12, Spr, Pdxp, Slc38a3, Oat
